Organism: Mus musculus
Source: singleCellBase
Tissue: Skin

Markers, PMID 30561324 (2):
Ptprc, Ly6g

Cell type: Granulocytes, Skin
Papers: Murine HSCs contribute actively to native hematopoiesis but with reduced differentiation capacity upon aging
